spastic quadriplegic cerebral palsy
Drosophila melanogaster, Alliance of Genome Resources disease annotations

A spastic cerebral palsy that is characterized by non-progressive, variable spastic quadriparesis in multiple members of a family, in the absence of additional factors complicating pregnancy or birth, affecting all four limbs, and with difficulty with walking and talking.

Identifier: DOID:10970
Synonyms: inherited congenital spastic quadriplegia; inherited congenital spastic tetraplegia; quadriplegic infantile cerebral palsy; spastic quadriplegia; tetraplegic infantile cerebral palsy
Parent terms: is a spastic cerebral palsy
Child terms with annotated genes: Halperin-Birk syndrome (1); spastic quadriplegic cerebral palsy 2 (1); spastic quadriplegic cerebral palsy 3 (1)
Evidence codes: IEA electronic annotation

Associated genes (1):
- CG11975 (uncharacterized protein): implicated via orthology, IEA based on WDR45B (Hsa)

Further genes annotated to more specific terms (3):
- hts (hu li tai shao)
- Sec31 (Secretory 31)
- Kank (kank)
